Organism: Homo sapiens
Source: SMPDB, Enrichment Map gene sets

Genes (13):
PRKCA, PLCB1, SUCNR1, PTGS1, IKBKG, NFKB1, MAPK11, IKBKB, CREB1, MAPK3, CHUK, MAPK1, NOS3

Pathway: Succinate Signalling During Inflammation
Identifier: SMP0084634
